# molecular function inhibitor activity

Organism: Mus musculus
Source: Gene Ontology annotations
Aspect: molecular function
Further genes annotated only to more specific terms: 621
Evidence codes: EXP inferred from experiment; IBA biological aspect of ancestor; IDA direct assay; IEA electronic annotation; IMP mutant phenotype; ISO sequence orthology

A molecular function regulator that inhibits or decreases the activity of its target via non-covalent binding that does not result in covalent modification to the target.

Genes annotated directly (19):
- Bex1 (brain expressed X-linked 1): enables, IDA (has input Fem1b) PMID:34562363
- Bex2 (brain expressed X-linked 2): enables, IDA (has input Fem1b) PMID:34562363
- Bex3 (brain expressed X-linked 3): enables, IDA (has input Fem1b) PMID:34562363
- Bex4 (brain expressed X-linked 4): enables, IDA (has input Fem1b) PMID:34562363
- Brsk1 (BR serine/threonine kinase 1): enables, EXP PMID:27251228
- C1qtnf1 (C1q and tumor necrosis factor related protein 1): enables, IBA; IEA
- Gbp4 (guanylate binding protein 4): enables, IDA (part of negative regulation of interferon-alpha production; has input Irf7; directly negatively regulates ubiquitin protein ligase activity) PMID:22095711
- Nlrc3 (NLR family, CARD domain containing 3): enables, IDA (part of negative regulation of canonical NF-kappaB signal transduction) PMID:22863753; IBA
- Nlrc5 (NLR family, CARD domain containing 5): enables, IBA
- Nlrx1 (NLR family member X1): enables, IBA
- Pcyt1a (phosphate cytidylyltransferase 1, choline, alpha isoform): enables, ISO; IEA
- Ppp1r2 (protein phosphatase 1, regulatory inhibitor subunit 2): enables, EXP PMID:17636256; ISO
- Psenen (presenilin enhancer gamma secretase subunit): enables, IDA (has input lysosomal proton-transporting V-type ATPase complex; part of cellular response to glucose starvation) PMID:35197629
- Slc4a1ap (solute carrier family 4 (anion exchanger), member 1, adaptor protein): enables, IBA
- Spry2 (sprouty RTK signaling antagonist 2): enables, IMP (part of positive regulation of epidermal growth factor receptor signaling pathway; directly negatively regulates molecular adaptor activity) PMID:15962011
- Tank (TRAF family member-associated Nf-kappa B activator): enables, IDA (part of negative regulation of tumor necrosis factor-mediated signaling pathway; directly negatively regulates signaling adaptor activity) PMID:8710854
- Thrsp (thyroid hormone responsive): enables, IDA PMID:20952656; IBA
- Wwp2 (WW domain containing E3 ubiquitin protein ligase 2): enables, IEA
- Zfas1 (zinc finger, NFX1-type containing 1, antisense RNA 1): enables, IDA PMID:29475982; IMP PMID:29475982

Genes annotated directly: enables, ISO (27):
- Chmp3 (charged multivesicular body protein 3)
- Spopfm2 (speckle-type BTB/POZ protein family member 2)
- Atp2b1 (ATPase, Ca++ transporting, plasma membrane 1)
- Gbp2b (guanylate binding protein 2b)
- Reg2 (regenerating islet-derived 2)
- Gbp5 (guanylate binding protein 5)
- Tdpoz8 (TD and POZ domain containing 8)
- Nolc1 (nucleolar and coiled-body phosphoprotein 1)
- Adrm1 (adhesion regulating molecule 1 26S proteasome ubiquitin receptor)
- Timp2 (tissue inhibitor of metalloproteinase 2)
- Reg1 (regenerating islet-derived 1)
- Ppp1r8 (protein phosphatase 1, regulatory subunit 8)
- Tdpoz2 (TD and POZ domain containing 2)
- Tdpoz4 (TD and POZ domain containing 4)
- Swsap1 (SWIM type zinc finger 7 associated protein 1)
- Tdpoz1 (TD and POZ domain containing 1)
- Khdrbs1 (KH domain containing, RNA binding, signal transduction associated 1)
- Peg12 (paternally expressed 12)
- Frat1 (frequently rearranged in advanced T cell lymphomas)
- Pten (phosphatase and tensin homolog)
- Gbp2 (guanylate binding protein 2)
- U2af2 (U2 small nuclear ribonucleoprotein auxiliary factor (U2AF) 2)
- Adrm1b (adhesion regulating molecule 1B)
- Tdpoz5 (TD and POZ domain containing 5)
- Tdpoz3 (TD and POZ domain containing 3)
- Spop (speckle-type BTB/POZ protein)
- Spopfm3 (speckle-type BTB/POZ protein family member 3)

Genes annotated directly: enables, IEA; ISO (9):
Brca2, Cdkn1a, Cdkn1b, Cdkn1c, Fbxo5, Kcnab1, Serpina12, Sost, Usp10

Identifier: GO:0140678
Parent terms: is a molecular function regulator activity
Child terms with annotated genes: enzyme inhibitor activity (496); signaling receptor inhibitor activity (42); ATPase inhibitor activity (7); transcription regulator inhibitor activity (43); cytoskeletal motor inhibitor activity (1); receptor ligand inhibitor activity (13); transporter inhibitor activity (58)
